# Heart muscle - Mitotic cells (Heart) (cell type enriched in tissue)

Organism: Homo sapiens
Source: Human Protein Atlas

Genes (60):
UBE2C BIRC5 AURKB TOP2A HJURP CKAP2L CCNB2 PCLAF RRM2 KIF14 FBXO43 SKA3 PBK DLGAP5 ASPM TROAP KIF20A TTK PKMYT1 CENPF KNL1 CENPM BUB1B TPX2 TYMS
CDK1 DEPDC1 BRIP1 NCAPG CDC20 NEIL3 KIFC1 PTTG1 FAM111B DIAPH3 ESPL1 NUSAP1 ANLN IQGAP3 NEK2 GTSE1 MELK PIMREG FOXM1 KIF4A DEPDC1B DTL MKI67 CDT1 SPAG5
CDCA5 NUF2 CDCA8 CDC25C SAPCD2 CDC45 CENPK KIF18B MYBL2 CEP55
